GO term: methionyl-tRNA formyltransferase activity
Species: Gallus gallus
Database: Gene Ontology annotations
Description: Catalysis of the reaction: 10-formyltetrahydrofolate + L-methionyl-tRNA + H2O = tetrahydrofolate + N-formylmethionyl-tRNA.
Identifier: GO:0004479
Parent terms: is a hydroxymethyl-, formyl- and related transferase activity; is a catalytic activity, acting on a tRNA
Aspect: molecular function
Evidence codes: IBA biological aspect of ancestor; IEA electronic annotation

Genes annotated directly (1):
- MTFMT (mitochondrial methionyl-tRNA formyltransferase): enables, IEA; IBA
